GO term: cellular response to N-acetyl-D-glucosamine
Species: Candida tropicalis MYA-3404
Database: Gene Ontology annotations
Description: Any process that results in a change in state or activity of a cell (in terms of movement, secretion, enzyme production, gene expression, etc.) as a result of an N-acetyl-D-glucosamine stimulus.
Identifier: GO:0097316
Parent terms: is a response to N-acetyl-D-glucosamine; is a cellular response to oxygen-containing compound
Aspect: biological process
Evidence codes: IEA electronic annotation

Genes annotated directly: acts upstream of or within, IEA (7):
NRG1, GCN4, DAC1, NDT80, NGS1, CCT8, GCN2
